Relations of Homo sapiens SNAPC1 in curated interaction databases, through Pathway Commons

SNAPC1 interacts with ANKRD36B (BioGRID) [PMID 33961781]; CCDC6 (IntAct/BioGRID) [PMID 32296183]; CPNE8 (BioGRID) [PMID 33961781]; CSPP1 (IntAct/BioGRID) [PMID 27173435]; CST4 (BioGRID) [PMID 26186194, 33961781]; CT45A5 (BioGRID) [PMID 33961781]; EXOC8 (IntAct/BioGRID) [PMID 32296183]; GNG10 (BioGRID) [PMID 33961781]; HAT1 (IntAct/BioGRID) [PMID 32296183]; HNF4A (BIND) [PMID 14988562]; HOXA10 (IntAct/BioGRID) [PMID 20211142]; HSF2BP (IntAct/BioGRID) [PMID 32296183]; LYN (BioGRID) [PMID 33961781]; MAX (BIND) [PMID 12808131]; MRFAP1L1 (BioGRID) [PMID 33961781]; MYC (BIND) [PMID 12808131]; NR2E3 (IntAct/BioGRID) [PMID 20211142]; PIP5K1A (BioGRID) [PMID 33961781]; PSME3 (IntAct/BioGRID) [PMID 26186194, 28514442, 33961781]; RB1 (BIND/BioGRID/HPRD) [PMID 11094070]; RHOXF2 (IntAct/BioGRID) [PMID 20211142]; RP2 (BioGRID) [PMID 33961781]; RPL22 (BioGRID) [PMID 33961781]; S100P (BioGRID) [PMID 33961781]; SAAL1 (BioGRID) [PMID 32296183].
SNAPC1 interacts with SNAPC2 (IntAct/BioGRID) [PMID 8524284, 26186194, 28514442, 33961781]; SNAPC3 (BIND/IntAct/BioGRID/HPRD) [PMID 9003788, 11056176, 26186194, 28514442, 32296183, 33961781]; SNAPC4 (IntAct/BioGRID/HPRD) [PMID 11056176, 26186194, 28514442, 33961781]; SNAPC5 (IntAct/BioGRID) [PMID 11056176, 26186194, 28514442, 33961781]; TAF1 (BIND) [PMID 12808131]; TBP (DIP/BioGRID/HPRD) [PMID 8524284]; TP53BP1 (IntAct/BioGRID) [PMID 29656893]; TRIM29 (IntAct/BioGRID) [PMID 20211142]; ZG16B (IntAct/BioGRID) [PMID 26186194, 28514442, 33961781]; ZRANB1 (BioGRID) [PMID 35944360].
SNAPC1 is in a complex with SNAPC2 (CORUM) [PMID 11056176]; SNAPC3 (CORUM) [PMID 11056176]; SNAPC4 (CORUM) [PMID 11056176]; SNAPC5 (CORUM) [PMID 11056176].